Organism: Homo sapiens
Source: miEAA, GO Annotations indirect mature

microRNAs (77):
- hsa-miR-513a-3p
- hsa-miR-4766-5p
- hsa-miR-124-3p
- hsa-miR-3161
- hsa-miR-520g-3p
- hsa-miR-616-5p
- hsa-miR-1305
- hsa-miR-3934-5p
- hsa-miR-513c-3p
- hsa-miR-6822-3p
- hsa-miR-371b-5p
- hsa-miR-373-5p
- hsa-miR-590-3p
- hsa-miR-6124
- hsa-miR-335-5p
- hsa-miR-544a
- hsa-miR-4784
- hsa-miR-5693
- hsa-miR-3606-3p
- hsa-miR-182-5p
- hsa-miR-1-3p
- hsa-miR-518a-5p
- hsa-miR-186-3p
- hsa-miR-4282
- hsa-miR-146a-3p
- hsa-miR-6790-3p
- hsa-miR-190a-3p
- hsa-miR-4757-5p
- hsa-miR-125a-3p
- hsa-miR-512-3p
- hsa-miR-371a-5p
- hsa-miR-520h
- hsa-miR-5582-5p
- hsa-miR-557
- hsa-miR-378a-5p
- hsa-let-7i-5p
- hsa-miR-22-3p
- hsa-miR-8057
- hsa-miR-6744-3p
- hsa-miR-4699-3p
- hsa-miR-3924
- hsa-miR-3978
- hsa-miR-26a-5p
- hsa-miR-6821-3p
- hsa-miR-6888-5p
- hsa-miR-1825
- hsa-miR-1224-3p
- hsa-miR-21-5p
- hsa-miR-4683
- hsa-miR-185-5p
- hsa-miR-5011-5p
- hsa-miR-4454
- hsa-miR-494-3p
- hsa-miR-4668-3p
- hsa-miR-599
- hsa-miR-501-5p
- hsa-miR-760
- hsa-miR-199b-5p
- hsa-miR-218-1-3p
- hsa-miR-150-5p
- hsa-miR-3148
- hsa-miR-4775
- hsa-miR-3150b-3p
- hsa-miR-199a-5p
- hsa-miR-6847-5p
- hsa-miR-4423-3p
- hsa-miR-212-5p
- hsa-miR-507
- hsa-miR-3135a
- hsa-miR-6778-3p
- hsa-miR-372-5p
- hsa-miR-764
- hsa-miR-500a-5p
- hsa-miR-410-3p
- hsa-miR-3622a-5p
- hsa-miR-6813-3p
- hsa-miR-6878-3p

microRNA set: vascular associated smooth muscle contraction (GO:0014829)
